developmental and epileptic encephalopathy 3
Rattus norvegicus, Alliance of Genome Resources disease annotations

A developmental and epileptic encephalopathy characterized by onset in the first months of life of erratic, typically myoclonic, refractory seizures that has material basis in homozygous or compound heterozygous mutation in the SLC25A22 gene on chromosome 11p15.

Identifier: DOID:0080440
Synonyms: DEE3; early infantile epileptic encephalopathy 3; EIEE3; neonatal myoclonic epilepsy with suppression-burst pattern; SLC25A22-RELATED DISORDER
Parent terms: is a early infantile epileptic encephalopathy; is a autosomal recessive disease; is a developmental and epileptic encephalopathy; is a early myoclonic encephalopathy
Evidence codes: IEA electronic annotation

Associated genes (1):
- Slc25a22 (solute carrier family 25 member 22): implicated via orthology, IEA based on SLC25A22 (Hsa)
